# Rods, Retina

Organism: Danio rerio
Source: singleCellBase
Tissue: Retina

Markers, PMID 33004674 (8):
crx, gnat1, guca1b, nrl, otx2b, rho, rom1a, rom1b

Papers: Gene regulatory networks controlling vertebrate retinal regeneration
